# PMC5843664-41467 2018 3121 MOESM6 ESM.xlsx-T All down-GeneSymbol

Organism: Homo sapiens
Source: Enrichr library Rummagene signatures
Set type: gene sets mined from supplementary tables of open-access papers
Resource: https://rummagene.com/

Labelled down (458):
A4GNT, AADAC, AAMDC, AASS, ABAT, ABCA8, ACAD10, ACAD8, ACADL, ACADS, ACADSB, ACAT1, ACO2, ACOT1, ACOT11, ACOT13, ACOT2, ACSF2, ACSF3, ACSM3, ACSS1, ADAMTSL1, ADH1A, ADH1B, ADH1C,
ADH7, ADHFE1, ADSS1, AFG1L, AFMID, AKR1B10, AKR1B15, AKR1C1, AKR1C2, AKR1C3, AKR1C4, AKR7A2, AKR7A3, AKR7L, ALCAM, ALDH1A1, ALDH1L1, ALDH1L2, ALDH3A1, ALDH4A1, ALDH5A1, ALDH6A1, ALG12, AMT, ANGPTL6,
ANK3, ANXA10, APOO, AQP4, ARHGEF28, ARHGEF37, ARPC1A, ASAP3, ASPA, ATP4A, ATP4B, ATP5F1C, ATPAF2, AUH, B4GALNT3, BCKDHA, BCKDHB, BDH1, BIN3, BLOC1S6, BPHL, CA2, CA3, CA4, CA9,
CAB39L, CADM3, CAPN13, CAPN8, CAPN9, CBR4, CCKAR, CD36, CDC42BPG, CDH2, CFL2, CGNL1, CHDH, CHGA, CHGB, CISD3, CKB, CKM, CKMT2, CLDN18, CLIC6, CMC1, CMTM4, COBLL1, COL28A1,
COL4A6, COL6A5, COMTD1, COQ10B, COQ3, COQ5, COQ6, COQ7, COQ9, COX6A1, COX7A2L, COX7C, CPA2, CPE, CPTP, CRAT, CRBN, CRPPA, CTH, CTSE, CXADR, CXCL13, CXCL17, CYB5R1, CYP2C18,
CYP3A5, D2HGDH, DBT, DCXR, DGKD, DGLUCY, DHTKD1, DLG3, DMAC2L, DMD, DNAJB9, DTNA, DTNB, DUOX2, ECHDC2, ECHDC3, ECI2, ECSIT, EEF1A2, EEIG1, EFCAB14, EFNB2, EMILIN3, ENPP1, ENTPD5,
EPB41L4B, EPHB3, EPN3, ERO1B, ESRRG, ETFDH, F13A1, FA2H, FAAH, FABP4, FAHD2A, FAHD2B, FAM162A, FAM174B, FAM3B, FARP2, FBP2, FBXL8, FER1L6, FGD4, FGGY, FMN1, FOLR2, FOLR3, FUT2,
FUT2BP, FUT9, FXN, GALNT12, GAMT, GAP43, GAST, GDPD1, GFM2, GHRL, GIPC3, GKN1, GKN2, GLUL, GNAZ, GNG7, GNMT, GPD1L, GPR155, GPR39, GPT, GPT2, GSTM1, GSTM2, GSTM5,
GTPBP6, GUF1, GULP1, H1-0, HAPLN1, HDDC3, HGD, HIP1R, HMCN2, HPGD, HSD17B8, HSPB6, IQGAP2, ITGA9, ITIH5, JCHAIN, KCNE2, KCNQ1, KCTD14, KHNYN, KIAA0513, KIAA1191, KLK11, KRT20, L1CAM,
LDB3, LDHD, LETMD1, LHPP, LIPF, LIPH, LMF1, LRATD2, MACROD1, MAGI1, MAOA, MAOB, MAP4K3, MAP7D2, MAPRE3, MCCC1, MCEE, ME1, ME3, MICOS13, MINDY1, MLPH, MLYCD, MMAA, MOGAT2,
MPC1, MRPL16, MRPL40, MRPS14, MST1R, MT-ATP8, MTFP1, MTIF2, MTRES1, MTURN, MTX3, MUC5AC, MUC6, MYO19, MYOC, MYRIP, NAALADL2, NBEAL1, NCAM1, NDUFA10, NDUFA3, NDUFA6, NDUFA7, NDUFB7, NDUFC1,
NDUFS4, NDUFS5, NDUFS6, NDUFS7, NEGR1, NFKBIA, NGEF, NHSL3, NMRK1, NOSTRIN, NUBPL, NUDT14, OLFML1, OLFML3, OMA1, OSBPL7, OXCT1, OXSM, PACSIN1, PALM3, PAM, PBLD, PCCA, PCCB, PCSK1N,
PDIA2, PDK1, PDK2, PDK4, PDPK1, PDPK2P, PGC, PHYHD1, PHYKPL, PI16, PIGN, PITPNC1, PLCD1, PLCXD3, PLEKHA6, PLEKHA7, PLIN1, PLIN4, PLP1, PLXNA2, PNPLA7, PPM1H, PRKAA2, PSAPL1, PSCA,
PTER, PTGR1, PTGR3, PTPRN2, PTS, PXMP2, PYGM, PYROXD2, RAB11FIP2, RAB6B, RAP1GAP, RAP1GAP2, RARRES2, RBP2, RDH12, RELL1, RGN, RHBDL2, RILP, RNASE1, RNASE4, RPL21, RPL23, RPL31, RPL36,
RPS15, RPS27A, RPS6KA5, RTN4IP1, S100B, SARDH, SCG2, SCG5, SCGN, SCIN, SCN7A, SCO1, SDR39U1, SELENBP1, SEMA4A, SEPSECS, SFXN2, SFXN5, SGSM3, SH3GL2, SH3YL1, SIDT2, SIRT3, SIRT5, SLC16A10,
SLC16A7, SLC1A2, SLC25A16, SLC25A35, SLC25A4, SLC25A42, SLC26A9, SLC2A12, SLC43A1, SLC44A2, SLC44A3, SLC5A5, SLC60A1, SLC6A19, SLC7A8, SLC9A1, SLC9A2, SLC9A3, SLC9A4, SMIM20, SMPD3, SNCG, SNTB1, SORBS2, SPATA20,
SPG7, SPINK1, SRP19, SSPN, STEAP3, SUCLG1, SULT1B1, SULT1C2, SULT2A1, SUOX, SYNM, SYTL1, SYTL2, TBC1D14, TECPR1, TESC, TFAM, TFF1, TFF2, TIMM21, TJP3, TM7SF2, TMED6, TMEM143, TMEM161B,
TMEM256, TMEM51, TMPRSS15, TOM1L1, TPD52L1, TRIM2, TRIM50, TSLIG3C, TTC7B, TUBB4A, TXNRD2, UGT1A10, UGT1A6, UGT1A7, UGT1A8, UGT1A9, UGT2B10, UGT2B11, UGT2B15, UGT2B17, UGT2B28, UGT2B4, UGT2B7, UQCRQ, VILL,
VIP, VMAC, VSIG1, VSIG2, WDR13, WDR24, XYLT2, ZG16

Study: PMC5843664
